Organism: Homo sapiens
Source: Enrichr library DisGeNET
Set type: genes associated with a disease
Resource: https://www.disgenet.org

Genes (288):
PITX2 PTGDS PQBP1 RUNX2 COL2A1 RCC1 PCDH15 FGF3 AP1S1 CDC45 P2RX2 USH2A GALNS NAGA FIG4 PRDM5 MASP1 RMND1 EXOSC8 OTOG WAC PCLO ERCC3 EYA4 COL1A2
RRM2B PTH1R BTD TBC1D24 GIPC3 BRAF PTPRQ IDS LIG4 BTK SLC26A4 MORC2 OMP FANCA TK2 HCCS PNPT1 TP63 ERCC4 FUCA1 GNAS SC5D BSND ERCC2 AIFM1
GCH1 TWIST2 FOXG1 CLDN14 ROR2 MYH3 NDRG1 SLC29A3 NOTCH2 SIX1 PEPD NUS1 FMR1 HGSNAT ARSB ZNF469 OFD1 NLRP3 FLNA DDX11 SUMF1 MED12 KYNU ABCD1 NAA10
CLCNKB TNFRSF11A MRPS7 ZBTB20 GJB2 OTUD6B SGSH MYH9 NXN CACNA1C SALL4 RECQL4 FANCE CSTB EDNRB CHD7 TWNK KCNQ2 BCOR CACNA1D POU4F3 KCNQ1 PMP22 KCNQ4 NAGLU
NIPAL4 PRKAR1A CLCN7 ARSL AHSG COLEC10 ITM2B ASPA VPS11 G6PC3 USH1C SMARCA4 NFIX ERCC5 LRP4 L2HGDH MEOX1 AK2 GRXCR1 STXBP1 SEMA3E MYCN RPL11 KCNE2 GBA1
CHST14 TNC F9 GPC3 COL4A6 ABCA12 COL1A1 PIEZO1 COL4A4 GALC TMC1 TBX15 PIGL SMAD4 SMARCE1 ALOXE3 MARVELD2 REG1A GABBR2 SOX9 BCS1L TMIE ORC1 DACT1 STAMBP
PIGA PDE4D CEACAM16 CREBBP PEX13 ADGRV1 NTNG1 SOST PPP1R15B MT-TL1 TRIOBP ACSL4 OTOGL BPNT2 TNFSF11 LETM1 MYO15A FLCN SALL1 MBTPS2 TGFB1 ARID1B CDKL5 PYCR2 KAT6B
FANCC ARID1A CABP2 ATP2B2 GLB1 TWIST1 KARS1 SLC33A1 HARS1 DHCR7 NSD2 USH1E NELFA COL10A1 SDHB KRAS RAI1 CHST3 SLC26A2 KCNE1 GUSB KDM6A CDH23 SOX2 GNS
EDN3 PRPS1 SMARCB1 LMNB2 SIN3A GJB6 GAA PIK3CA TTR ACVR1 RFT1 TMPRSS3 MANBA PTEN COL4A3 EYA1 THRB MYO7A ATP8B1 EP300 CDKN2D MITF GPC4 FOXC1 CERS3
PORCN AKT1 KMT2D IDUA SIX5 ARID2 SOX10 EBP POLA1 WFS1 MECP2 IL23A KCNQ3 TINF2 SF3B4 NSUN2 FANCD2 WHRN SH3TC2 CDKN2A ELMOD3 ITGB6 MT-ATP8 ALOX12B CHD4
ZIC1 GAS1 CERT1 DBH MARS2 SRP72 TGM1 ABCB6 TCIRG1 FGFR3 MSRB3 PLOD3 COQ7 COLEC11 AMMECR1 KCNE5 GDF3 MCTP2 SDHC MGP TECTA PNPLA1 TELO2 POU3F4 TCF12
NALCN CTSA FOXM1 SOX11 FGFR2 GDF6 SNX10 GIPC1 PLA2G6 TBX22 TNFRSF11B PAX3 SDHD

Set: Congenital deafness
